# DNA-directed DNA polymerase activity

Organism: Homo sapiens
Source: Harmonizome dataset GO Molecular Function Annotations 2025
Set type: molecular function
Association: gene-molecular function associations from curated gene annotations
Measurement: association by literature curation

Catalysis of the reaction: deoxynucleoside triphosphate + DNA(n) = diphosphate + DNA(n+1); the synthesis of DNA from deoxyribonucleotide triphosphates in the presence of a DNA template and a 3'hydroxyl group. (Gene Ontology, GO_0003887)

Genes (20):
- CHRAC1 (chromatin accessibility complex subunit 1)
- POLA1 (DNA polymerase alpha 1, catalytic subunit)
- POLD1 (DNA polymerase delta 1, catalytic subunit)
- POLD3 (DNA polymerase delta 3, accessory subunit)
- POLD4 (DNA polymerase delta 4, accessory subunit)
- POLE (DNA polymerase epsilon, catalytic subunit)
- POLE2 (DNA polymerase epsilon 2, accessory subunit)
- POLE3 (DNA polymerase epsilon 3, accessory subunit)
- POLE4 (DNA polymerase epsilon 4, accessory subunit)
- POLG2 (DNA polymerase gamma 2, accessory subunit)
- POLGARF (POLG alternative reading frame)
- POLH (DNA polymerase eta)
- POLI (DNA polymerase iota)
- POLK (DNA polymerase kappa)
- POLL (DNA polymerase lambda)
- POLM (DNA polymerase mu)
- POLN (DNA polymerase nu)
- PRIMPOL (primase and DNA directed polymerase)
- REV1 (REV1 DNA directed polymerase)
- REV3L (REV3 like, DNA directed polymerase zeta catalytic subunit)

Link: http://amigo.geneontology.org/amigo/term/GO:0003887
